Organism: Homo sapiens
Source: Enrichr library CORUM
Set type: subunits of a protein complex or assembly
Resource: http://mips.helmholtz-muenchen.de/genre/proj/corum/

Genes (13):
- BMI1 (BMI1 proto-oncogene, polycomb ring finger)
- CBX2 (chromobox 2)
- CBX4 (chromobox 4)
- CBX8 (chromobox 8)
- HSPA1B (heat shock protein family A (Hsp70) member 1B)
- PHC1 (polyhomeotic homolog 1)
- PHC2 (polyhomeotic homolog 2)
- PHC3 (polyhomeotic homolog 3)
- RING1 (ring finger protein 1)
- RNF2 (ring finger protein 2)
- SCMH1 (Scm polycomb group protein homolog 1)
- SMARCA5 (SNF2 related chromatin remodeling ATPase 5)
- YY1 (YY1 transcription factor)

Gene set: Polycomb repressive complex 1 (PRC1, hPRC-H) (human)
